Poor sleep
Homo sapiens, Human Phenotype Ontology gene annotations

Subjectively or observationally reported sleep that is insufficiently restorative, disrupted, or of inadequate quality, regardless of duration. Poor sleep may involve difficulty maintaining sleep continuity, frequent awakenings, a sense of light or shallow sleep, or waking up feeling unrefreshed. It is typically identified through self-report or clinical interview and not by objective measurements.

Identifier: HP:4000064
Synonyms: Low-quality sleep; Poor sleep quality; Sleeping badly
Parent terms: is a Sleep disturbance

Genes with this phenotype in their diseases (3):
- HCRT (hypocretin neuropeptide precursor): narcolepsy 1 (OMIM:161400, 24/39)
- INPP4A (inositol polyphosphate-4-phosphatase type I A): neurodevelopmental disorder with growth impairment, quadriparesis, and poor or absent speech (OMIM:621354, 2/2)
- NAV3 (neuron navigator 3): neurodevelopmental disorder with poor or absent speech, dysmorphic facies, and behavioral abnormalities (OMIM:621182, 1/1)
